Pathway: BIOCARTA_SHH_PATHWAY
Species: Rattus norvegicus
Database: MSigDB C2, Enrichment Map gene sets
Note: members projected from human orthologs

Genes (13):
Dyrk1a, Dyrk1b, Gli1, Gli2, Gsk3b, Prkacb, Prkar1b, Prkar2a, Prkar2b, Ptch1, Shh, Smo, Sufu
